Guide to Pharmacology Chemical Ligands of Receptors
Organism: Homo sapiens
Source: Harmonizome
Chemical ligand-receptor interactions curated by experts

## vinblastine
Genes: TUBB

## SGC‑CBP30
Genes: CREBBP, EP300

## trihexyphenidyl
Genes: CHRM1

## tolazoline
Genes: ADRA2A, ADRA2B, ADRA2C

## TAK-779
Genes: CCR2, CCR5

## 4-DAMP
Genes: CHRM1, CHRM2, CHRM3, CHRM4, CHRM5

## omalizumab
Genes: IGHE

## MGS0039
Genes: GRM2, GRM3

## levodopa
Genes: GPR143

## bicalutamide
A sulfone that is an oral non-steroidal antiandrogen used in the treatment of prostate cancer and hirsutism. (Chemical Entities of Biological Interest Ontology, CHEBI_3090)
Genes: AR

## bimatoprost
Genes: PTGFR

## i-Boc-Met-Leu-Phe
Genes: FPR1

## ONO-AE-248
Genes: PTGER2, PTGER3

## GR 218 231
Genes: HTR1A

## dydrogesterone
Genes: PGR

## NPY-(13-36) (pig)
Genes: NPY1R, NPY2R, NPY4R, NPY5R

## TCS 2510
Genes: PTGER4

## canagliflozin
A C-glycosyl compound that is used (in its hemihydrate form) for treatment of type II diabetes via inhibition of sodium-glucose transport protein subtype 2. (Chemical Entities of Biological Interest Ontology, CHEBI_73274)
Genes: SLC5A1, SLC5A2

## SKF-81297
Genes: DRD1

## neratinib
A quinoline compound having a cyano group at the 3-position, a 3-chloro-4-(2-pyridylmethoxy)anilino group at the 4-position, a 4-dimethylamino-trans-but-2-enamido group at the 6-position, and an ethoxy group at the 7-position. (Chemical Entities of Biological Interest Ontology, CHEBI_61397)
Genes: EGFR, ERBB2

## 4-thio-UTP
Genes: P2RY2

## RWJ-56110
Genes: F2R

## SC-51322
Genes: PTGER1, PTGER3

## lorazepam
Genes: ADRA1B

## neomycin
A broad-spectrum highly toxic antibiotic or mixture of antibiotics produced by a streptomyces (Streptomyces fradiae) and used medically especially to treat local infections. (Chemical Entities of Biological Interest Ontology, CHEBI_7507)
Genes: CASR

## RB-400
Genes: CCKBR

## certolizumab pegol
Genes: TNF

## pilocarpine
Genes: CHRM1, CHRM2, CHRM3, CHRM4, CHRM5

## guanabenz
Genes: ADRA2A, ADRA2B, ADRA2C

## CGP 20712A
Genes: ADRB1, ADRB3

